Organism: Sus scrofa
Source: Gene Ontology annotations
Aspect: biological process
Evidence codes: IEA electronic annotation

Genes annotated directly (1):
- CD74 (CD74 molecule): involved in, IEA

Further genes annotated to more specific terms (20):
- ABCC8 (ATP binding cassette subfamily C member 8)
- ADRA2A (adrenoceptor alpha 2A)
- CCN3 (cellular communication network factor 3)
- CHGA (chromogranin A)
- CRHBP (corticotropin releasing hormone binding protein)
- F1RTW1
- FOXO1 (forkhead box O1)
- GAL (galanin and GMAP prepropeptide)
- GHRL (ghrelin and obestatin prepropeptide)
- INHBB (inhibin subunit beta B)
- IRS1 (insulin receptor substrate 1)
- KCNB1 (potassium voltage-gated channel subfamily B member 1)
- KCNJ11 (potassium inwardly rectifying channel subfamily J member 11)
- LEP (leptin)
- NPY (neuropeptide Y)
- PIM3 (Pim-3 proto-oncogene, serine/threonine kinase)
- SIRT4 (sirtuin 4)
- SRRM3 (serine/arginine repetitive matrix 3)
- SSTR2 (somatostatin receptor 2)
- SSTR3 (somatostatin receptor 3)

GO term: negative regulation of peptide secretion
Any process that stops, prevents, or reduces the frequency, rate, or extent of peptide secretion.
Identifier: GO:0002792
Synonyms: down regulation of peptide secretion; down-regulation of peptide secretion; downregulation of peptide secretion
Parent terms: is a regulation of peptide secretion; is a negative regulation of secretion
Regulates: negatively regulates peptide secretion
Child terms with annotated genes: negative regulation of peptide hormone secretion (20)
